Organism: Mus musculus
Source: Enrichr library MGI Mammalian Phenotype Level 4 2024
Set type: genes associated with a phenotype
Resource: http://www.informatics.jax.org/

Genes (9):
- Cux2 (cut-like homeobox 2)
- Fgf2 (fibroblast growth factor 2)
- Pik3r2 (phosphoinositide-3-kinase regulatory subunit 2)
- Smarca1 (SNF2 related chromatin remodeling ATPase 1)
- Apaf1 (apoptotic peptidase activating factor 1)
- Dmrta2 (doublesex and mab-3 related transcription factor like family A2)
- Tbc1d7 (TBC1 domain family, member 7)
- Eml1 (echinoderm microtubule associated protein like 1)
- Cd81 (CD81 antigen)

Set: Thickened Cerebral Cortex MP:0000789
